Organism: Homo sapiens
Source: GenCC gene-disease validity submissions

Genes (1):
- XRCC2 (X-ray repair cross complementing 2): limited (unknown, Labcorp Genetics (formerly Invitae)) PMID:30489636

Disease: premature ovarian failure 17
Identifier: MONDO:0030870
